Organism: Homo sapiens
Source: Enrichr library Jensen COMPARTMENTS
Set type: proteins located in a subcellular compartment
Resource: http://compartments.jensenlab.org/

Genes (29):
CALB2, TNS1, STMN2, ARHGEF7, DENND11, DCX, SNCB, MARCHF7, SEMA3F, MRAP, LIMK1, NF1, PCDH11X, HTR2A, CD5L, RAB17, NEXMIF, EPB41, CTNND2, MSN, MAPK8IP1, GRIA1, HTR1A, FRMPD4, RDX,
MAP2, LIMK2, SLC2A2, SYN1

Gene set: Dendritic growth cone
